SP8 (Sp8 transcription factor)
Homo sapiens, ChEA3 tissue library, muscle

Content: genes co-expressed with the factor in samples of this tissue

Co-expressed genes (300):
NOVA2, ZFHX3, POU3F3, FOXB2, POU3F2, GSG1L, RP11-98E6.1, RP11-390P2.2, STUM, AC004945.1, FEZF2, CHCHD4P5, XYLT2, PTGES3P5, CTD-2375G15.1, LAMC2, GAPDHP55, SNRPCP4, IFNE, SLC26A1, MANBA, TLN1, HS3ST4, TRHDE, RP11-541M12.3,
IFNA1, GALNT6, MTCL3, RP11-395C17.1, ANKRD30BL, AC007312.3, RP11-235P11.1, CHCHD3P2, RP11-420B22.2, SLC9A7, CTBP2P8, FLNA, RP11-299A16.1, GOLGA3, RP11-17P16.2, FLNB, ABTB3, GTF3AP1, CLTC, AC007279.2, AHNAK2, H4C2, SNX25, RP11-768G7.1, BMAL2,
NOTCH2, XYLT1, NUTF2P5, SHC3, KLHL36, DYNC1H1, H2BC10, KCNG1, ITGA2, KLHL11, NALCN, OR10A5, NRP2, DOCK5, NPTX1, RPL23AP33, HDLBP, R3HDM2P1, LRP11, SEC23A, SKOR2, RBMX2P1, RAF1P1, NBAS, AC109631.1,
NTN3, PLEC, COL6A3, OR6A2, ESYT1, ZNF8-ERVK3-1, ERLN, MTMR4, LRP5, RP11-467J12.3, RP11-317B17.4, AC127070.1, RP11-451H23.1, IGF2R, FASN, SLC25A39P1, GLUD1, RP11-384A12.1, UGGT1, EDEM3, CARNMT1, SUCNR1, BLID, P4HA3, UBA6,
COPA, EMC1, PLAT, UBE2CP3, CTD-2269E23.3, TIMM9P1, RP11-491H9.3, AC006195.2, H4C4, MRPL57P8, RP11-10L12.2, NRP1, RP11-42L13.2, DGKQ, ST6GALNAC5, SURF4, H2AC14, PRKDC, RP11-293K19.1, TENM4, TMEM200A, IFNWP19, DYNC2H1, ATP6V1A, ZSCAN20,
ITPRID2, SLC7A5P1, SLC39A11, RXFP4, ADAMTSL1, NRIP3, SEL1L3, PFKL, KRT19P2, DSE, CTRB2, AF224669.3, STT3B, AXL, CTD-2110K23.1, HHIPL1, CYFIP1, RP11-474D14.2, PTPRN, U51561.1, H4C14, IL21, RP11-331F4.4, WDR36, RP1-34B20.21,
TXNDC5, NFU1P2, GALNT12, RP11-402L5.2, ACLY, RP11-28O3.1, RP11-231C14.5, CUL7, RP11-956A19.1, CSPG4, POU5F1P5, RP11-307I2.1, EIF2AK4, IFNA13, P3H3, AC108059.4, TEKTIP1, H2AC20, SPRED1, RP11-861L17.2, FRRS1, XXBAC-BPG246D15.9, H2AC19, OR2D3, RP6-191P20.3,
BCAT1, RP11-81B10.2, ONECUT2, RP11-384B12.2, TMX2P1, VDAC2P1, SLC39A9, HS3ST3A1, FCF1P10, DOCK7, ASCC3, RP4-756H11.4, ALDH18A1, LRP1, RP11-293A21.2, POMK, LMNA, H4C8, RTEL1P1, VPS16, PATE3, RP11-532F6.2, PTK2, RP11-432B6.1, H2AC6,
FBN1, SLC2A13, RP11-12A20.13, HMGN1P12, RP11-49I11.3, CLPS, RP11-809N8.6, DYNLT4, ACACA, ANTXR2, RP11-575G13.2, PDXK, LTBP1, SDHCP1, HPS3, GNRHR, YBX1P8, EXT2, ZNF805, RP13-26D14.2, COPB1, HLA-Z, RP11-90O23.1, CUL9, THSD4,
CLIP2, LDLR, RP11-208G20.3, HGF, OR2D2, ATG7, SLC22A13, H1-5, RP11-465I4.3, IARS1, RAB3GAP2, RP11-216N14.5, COPG1, ACTL10, MYO10, CPD, RP11-1H8.1, LETM1, FRMD6, PCNAP1, ABCA1, RP11-486G15.1, RP11-588D3.1, VPS18, DNM1P47,
RP11-192M23.1, SMCR8, RPL23AP70, TMED7, CTRB1, RP3-522J7.5, TM7SF3, ENTPD7, H2AC13, CDY4P, H3C1, RP11-12A20.4, SAPCD2P3, SOD2P1, MLEC, ARMC9, TVP23CP1, RP11-767L7.2, RP11-108N13.1, AKR1E2, ELP1, SKIC3, H2BC13, RP11-478C1.8, SNX30,
H4C1, H3C15, H3C14, TRIM35, IDH1, COG3, RP11-479I16.2, SUMO2P14, RPL23AP36, AC090094.1, H2AC21, TMPRSS11CP, RAP2B, FOCAD, RLIM, PTPRF, ENPP7P12, TMED2, CTDP1, OSTCP8, CNIH3, WDFY1, DOCK1, ZMYM1, RP11-176H8.1
